GO term: response to reactive oxygen species
Species: Schizosaccharomyces pombe
Database: Gene Ontology annotations
Description: Any process that results in a change in state or activity of a cell or an organism (in terms of movement, secretion, enzyme production, gene expression, etc.) as a result of a reactive oxygen species stimulus. Reactive oxygen species include singlet oxygen, superoxide, and oxygen free radicals.
Identifier: GO:0000302
Synonyms: response to active oxygen species; response to AOS; response to reactive oxidative species; response to reactive oxygen intermediate; response to ROI; response to ROS
Parent terms: is a response to oxidative stress; is a response to oxygen-containing compound
Child terms with annotated genes: response to oxygen radical (7); cellular response to reactive oxygen species (13); response to hydrogen peroxide (8)
Aspect: biological process
Evidence codes: IEA electronic annotation

Genes annotated directly (2):
- ctt1 (catalase A): involved in, IEA
- mak2 (phosphorelay sensor kinase Mak2): involved in, IEA

Further genes annotated to more specific terms (13):
- bcp1 (thioredoxin peroxidase)
- but1 (thioredoxin family protein But1)
- gpx1 (H2O2 scavenger glutathione peroxidase Gpx1)
- grx2 (glutaredoxin Grx2)
- gst3 (glutathione S-transferase Gst3)
- hsp16 (heat shock protein Hsp16)
- sod1 (superoxide dismutase Sod1)
- sod2 (manganese superoxide dismutase)
- SPOM_SPBC16A3.14 (mitochondrial ribosomal protein subunit S26)
- SPOM_SPBC3H7.04 (mitochondrial 37S ribosomal protein mS42)
- tpx1 (thioredoxin peroxidase Tpx1)
- trr1 (thioredoxin reductase Trr1)
- trx1 (thioredoxin Trx1)
